Organism: Homo sapiens
Source: Alliance of Genome Resources disease annotations
Evidence codes: IAGP association of genotype and phenotype; IEP expression pattern

Associated genes (3):
- NOS2 (nitric oxide synthase 2): marker, IEP PMID:12030579
- PTGER2 (prostaglandin E receptor 2): implicated, IAGP
- TBX21 (T-box transcription factor 21): implicated, IAGP

Disease: asthma, nasal polyps, and aspirin intolerance
A respiratory system disease characterized by asthma, aspirin-induced bronchoconstriction, and nasal polyps.
Identifier: DOID:0111579
Synonyms: ASA Triad
Parent terms: is a aspirin-induced respiratory disease; is a Nasal Polyps
